Organism: Macaca mulatta
Source: Gene Ontology annotations
Aspect: biological process
Evidence codes: IEA electronic annotation

Genes annotated directly (2):
- ATF6B (activating transcription factor 6 beta): involved in, IEA
- WFS1 (wolframin ER transmembrane glycoprotein): involved in, IEA

GO term: negative regulation of ATF6-mediated unfolded protein response
Any process that stops, prevents or reduces the frequency, rate or extent of the ATF6-mediated unfolded protein response.
Identifier: GO:1903892
Synonyms: down regulation of activating transcription factor 6 signaling in unfolded protein response; down regulation of ATF6 branch of UPR; down regulation of ATF6-mediated unfolded protein response; down regulation of endoplasmic reticulum unfolded protein response; ATF6 signaling; down regulation of UPR signaling by ATF6 stress sensor; down-regulation of activating transcription factor 6 signaling in unfolded protein response
Parent terms: is a negative regulation of endoplasmic reticulum unfolded protein response; is a regulation of ATF6-mediated unfolded protein response
Regulates: negatively regulates ATF6-mediated unfolded protein response
